Structure: organism (part 3 of 16)
Species: Drosophila melanogaster
Database: Alliance of Genome Resources curated wild-type expression
Description: An individual member of the species Drosophila melanogaster.
Identifier: FBbt:00000001
Parent terms: is a multicellular structure
Child terms with annotated genes: tagma (6524); embryo (4362); larva (4989); prepupa (2); pupa (51); adult (6896); organ system (7126); male organism (1748); female organism (1141); midline (4)
Further genes annotated only to more specific terms: 4496

Genes expressed here, continued:
- NFAT: (embryonic cycle 8, RNA in situ); (embryonic stage 9, RNA in situ); 20 more
- esn: (embryonic stage 13, RNA in situ); (embryonic stage 14, RNA in situ); 4 more
- rin: (embryonic cycle 7, RNA in situ); (embryonic stage 4, RNA in situ); 20 more
- Sf3b2: (embryonic stage 4, RNA in situ); (embryonic stage 11, RNA in situ); 20 more
- Kdm2: (adult stage, western) PMID:25016215; (pupal stage, western) PMID:25016215; 2 more
- CG5569: (embryonic cycle 6, RNA in situ); (embryonic cycle 8, RNA in situ); 10 more
- IscU: (embryonic cycle 5, RNA in situ); (embryonic stage 1, RNA in situ); 7 more
- Abca3: (embryonic cycle 8, RNA in situ); (embryonic cycle 4, RNA in situ); 10 more
- MetRS-m: (embryonic cycle 3, RNA in situ); (embryonic stage 7, RNA in situ); 13 more
- Acf: (embryonic cycle 4, immunohistochemistry) PMID:20843858; (embryonic stage 3, RNA in situ); 31 more
- gro (groucho): (embryonic stage 8, RNA in situ); (embryonic cycle 6, northern) PMID:16453817; 47 more
- Ent1: (embryonic stage 1, RNA in situ); (embryonic cycle 6, RNA in situ); 16 more
- Catsup: (embryonic stage 12, RNA in situ); (embryonic stage 14, RNA in situ); 20 more
- knk: (pharate adult stage P15(ii), RT-PCR) PMID:28821399; (pharate adult stage P12(ii), RT-PCR) PMID:28821399; 15 more
- Spf45: (embryonic cycle 3, RNA in situ); (embryonic stage 12, RNA in situ); 20 more
- mRpL9: (embryonic stage 5, RNA in situ); (embryonic cycle 3, RNA in situ); 16 more
- CG5555: (embryonic stage 14, RNA in situ); (embryonic stage 3, RNA in situ); 20 more
- dsx: (embryonic cycle 6, RNA in situ); (embryonic cycle 5, RNA in situ); 15 more
- Nf-YB: (embryonic stage 11, RNA in situ); (embryonic stage 8, RNA in situ); 20 more
- CG9581 (uncharacterized protein): (embryonic cycle 7, RNA in situ); (embryonic stage 5, RNA in situ); 10 more
- Edem2: (embryonic cycle 4, RNA in situ); (embryonic stage 2, RNA in situ); 20 more
- Trf: (embryonic stage 10, RNA in situ); (embryonic stage 8, RNA in situ); 16 more
- MCTS1: (embryonic cycle 8, RNA in situ); (embryonic stage 9, RNA in situ); 14 more
- goe: (embryonic stage 12, RNA in situ) PMID:25420147
- CG5126: (embryonic cycle 6, RNA in situ); (embryonic stage 1, RNA in situ); 7 more
- CG8915: (embryonic cycle 7, RNA in situ); (embryonic stage 3, RNA in situ); 7 more
- Wwox: (embryonic stage 3, RNA in situ); (embryonic cycle 3, RNA in situ); 7 more
- CG13033: (embryonic cycle 4, RNA in situ); (embryonic cycle 6, RNA in situ); 7 more
- Zip88E: (embryonic cycle 6, RNA in situ); (embryonic stage 2, RNA in situ); 10 more
- CG4042: (embryonic cycle 7, RNA in situ); (embryonic stage 15, RNA in situ); 20 more
- Smu1: (embryonic stage 16, RNA in situ); (embryonic cycle 3, RNA in situ); 20 more
- Pis (Phosphatidylinositol synthase): (embryonic stage 2, RNA in situ); (embryonic cycle 3, RNA in situ); 14 more
- GstD7: (embryonic cycle 3, RNA in situ); (embryonic stage 4, RNA in situ); 10 more
- ABCB7: (embryonic cycle 6, RNA in situ); (embryonic stage 5, RNA in situ); 20 more
- Arp6: (embryonic stage 3, RNA in situ); (embryonic stage 9, RNA in situ); 16 more
- CG3808: (embryonic cycle 6, RNA in situ); (embryonic stage 1, RNA in situ); 7 more
- alpha-Est7: (pharate adult stage P10, northern) PMID:12974951; (pharate adult stage P12, northern) PMID:12974951; 25 more
- amos: (embryonic stage 5, RNA in situ); (embryonic cycle 6, RNA in situ); 11 more
- CAHbeta (Carbonic anhydrase beta): (embryonic cycle 8, RNA in situ); (embryonic stage 3, RNA in situ); 7 more
- Gint3: (embryonic stage 5, RNA in situ); (embryonic stage 11, RNA in situ); 20 more
- Jarid2: (embryonic cycle 5, RNA in situ); (embryonic stage 10, RNA in situ); 20 more
- CG8001: (embryonic cycle 8, RNA in situ); (embryonic cycle 5, RNA in situ); 7 more
- Pka-C1: (embryonic stage 3, RNA in situ); (embryonic stage 6, RNA in situ); 10 more
- CR18166 (pseudo): (embryonic stage 7, RNA in situ); (embryonic stage 2, RNA in situ); 14 more
- ast: (embryonic cycle 8, RNA in situ); (embryonic cycle 5, RNA in situ); 12 more
- Pka-C3: (embryonic stage 4, RNA in situ); (embryonic stage 6, RNA in situ); 3 more
- SCAR: (embryonic stage 1, RNA in situ); (embryonic cycle 4, RNA in situ); 10 more
- E2f2: (embryonic stage 16, RNA in situ); (embryonic stage 3, RNA in situ) PMID:11748144; 22 more
- CG30105: (embryonic stage 3, RNA in situ); (embryonic cycle 6, RNA in situ); 16 more
- Cog2: (embryonic stage 14, RNA in situ); (embryonic cycle 5, RNA in situ); 20 more
- CG5913: (embryonic stage 2, RNA in situ); (embryonic stage 1, RNA in situ); 7 more
- uno: (embryonic stage 4, RNA in situ); (embryonic stage 11, RNA in situ); 16 more
- CG13585: (embryonic stage 4, RNA in situ); (embryonic stage 13, RNA in situ); 20 more
- TfIIS: (embryonic cycle 5, RNA in situ); (embryonic stage 13, RNA in situ); 20 more
- Ufl1: (embryonic cycle 5, RNA in situ); (embryonic stage 7, RNA in situ); 14 more
- cass: (embryonic cycle 7, RNA in situ); (embryonic stage 9, RNA in situ); 20 more
- RpL30: (embryonic stage 10, RNA in situ); (embryonic cycle 5, RNA in situ); 20 more
- Mkrn1: (embryonic cycle 4, RNA in situ); (embryonic stage 11, RNA in situ); 34 more
- CG11964: (embryonic stage 5, RNA in situ); (embryonic cycle 4, RNA in situ); 14 more
- Prosbeta3: (embryonic stage 2, RNA in situ); (embryonic stage 9, RNA in situ); 14 more
- Blimp-1: (embryonic stage 4, RNA in situ); (embryonic stage 6, RNA in situ); 1 more
- CG15812: (embryonic stage 4, RNA in situ); (embryonic stage 8, RNA in situ); 14 more
- row: (embryonic cycle 3, RNA in situ); (embryonic stage 15, RNA in situ); 18 more
- Grp170: (embryonic cycle 8, RNA in situ); (embryonic cycle 6, RNA in situ); 10 more
- gkt: (embryonic cycle 6, RNA in situ); (embryonic stage 3, RNA in situ) PMID:10940635; 26 more
- Tm1: (embryonic stage 13, RNA in situ); (embryonic stage 1, RNA in situ); 20 more
- bab1: (embryonic stage 4, RNA in situ); (embryonic stage 6, RNA in situ); 10 more
- CG42726: (embryonic stage 12, RNA in situ); (embryonic stage 16, RNA in situ); 20 more
- FoxL1: (embryonic stage 3, RNA in situ); (embryonic stage 4, RNA in situ); 14 more
- Mat1: (embryonic cycle 6, RNA in situ); (embryonic stage 10, RNA in situ); 20 more
- CG17508 (uncharacterized protein): (embryonic cycle 6, RNA in situ); (embryonic stage 6, RNA in situ); 10 more
- Adh: (embryonic cycle 7, RNA in situ); (embryonic cycle 5, RNA in situ); 20 more
- CG16974: (embryonic stage 1, RNA in situ); (embryonic cycle 7, RNA in situ); 20 more
- YME1L: (embryonic cycle 4, RNA in situ); (embryonic cycle 5, RNA in situ); 20 more
- Ret: (pupal stage, northern) PMID:8199050; (third instar larval stage L2, northern) PMID:8199050; 19 more
- fab1: (embryonic cycle 6, RNA in situ); (embryonic stage 4, RNA in situ); 20 more
- Pp1-Y1: (P-stage, RT-PCR) PMID:20632030; (adult stage, RT-PCR) PMID:20632030
- Hr96: (embryonic cycle 5, RNA in situ); (embryonic stage 2, RNA in situ); 7 more
- kdn: (embryonic stage 14, RNA in situ); (embryonic stage 6, RNA in situ); 20 more
- Polr3D: (embryonic stage 6, RNA in situ); (embryonic stage 5, RNA in situ); 1 more
- Sik3: (embryonic stage 2, RNA in situ); (embryonic cycle 5, RNA in situ); 7 more
- NTPase: (embryonic stage 9, RNA in situ); (embryonic stage 6, RNA in situ); 14 more
- Fuca: (adult stage, RT-PCR) PMID:18556148
- scny: (embryonic stage 14, RNA in situ); (embryonic cycle 8, RNA in situ); 20 more
- TH1: (embryonic stage 15, RNA in situ); (embryonic stage 10, RNA in situ); 20 more
- Sgs1: (embryonic stage, RT-PCR) PMID:18725942; (third instar larval stage, RT-PCR) PMID:18725942; 2 more
- cta: (embryonic stage 13, RNA in situ); (embryonic cycle 5, RNA in situ); 20 more
- Su(var)2-HP2: (embryonic stage 9, RNA in situ); (embryonic stage 13, RNA in situ); 20 more
- CG31368: (embryonic stage 16, RNA in situ); (embryonic cycle 4, RNA in situ); 20 more
- MICAL-like: (embryonic stage 3, RNA in situ); (embryonic cycle 4, RNA in situ); 7 more
- ATPsyndelta (ATP synthase, delta subunit): (embryonic cycle 7, RNA in situ); (embryonic stage 15, RNA in situ); 20 more
- CG9300: (embryonic stage 4, RNA in situ); (embryonic stage 3, RNA in situ); 14 more
- CG3655: (embryonic cycle 7, RNA in situ); (embryonic stage 1, RNA in situ); 7 more
- hyd: (embryonic stage 12, RNA in situ); (embryonic stage 10, RNA in situ); 20 more
- CG7275: (embryonic stage 9, RNA in situ); (embryonic stage 2, RNA in situ); 14 more
- Hsp23: (pupal stage P6, northern) PMID:2517261; (prepupal stage P2, northern) PMID:2517261; 50 more
- CG10431: (embryonic cycle 3, RNA in situ); (embryonic stage 4, RNA in situ); 10 more
- CG30020: (embryonic stage 5, RNA in situ); (embryonic stage 10, RNA in situ); 20 more
- CG33229: (embryonic stage 1, RNA in situ); (embryonic stage 11, RNA in situ); 20 more
- csul: (embryonic stage 2, RNA in situ); (embryonic cycle 7, RNA in situ); 16 more
- yem: (embryonic stage 9, RNA in situ); (embryonic cycle 7, dot blot) PMID:1699639; 52 more
- Fkbp39: (embryonic stage 2, RNA in situ); (embryonic cycle 6, RNA in situ); 15 more
- CG7168: (embryonic stage 5, RNA in situ); (embryonic stage 11, RNA in situ); 16 more
- Sumo: (adult stage, northern) PMID:10629064; (embryonic stage 2, RNA in situ) PMID:10629064; 31 more
- link: (embryonic stage 5, RNA in situ) PMID:22537497
- CG7715: (embryonic stage 16, RNA in situ); (embryonic cycle 4, RNA in situ); 20 more
- by: (pupal stage, northern) PMID:12874122; (pharate adult stage P11(ii), northern) PMID:12874122; 41 more
- Prp39: (embryonic stage 15, RNA in situ); (embryonic stage 16, RNA in situ); 20 more
- Asx: (embryonic stage 11, immunohistochemistry) PMID:9477319; (extended germ band stage, northern) PMID:9477319; 33 more
- RpL3: (embryonic stage 14, RNA in situ); (embryonic stage 5, RNA in situ); 19 more
- Stt3B: (embryonic stage 8, RNA in situ); (embryonic stage 14, RNA in situ); 20 more
- GluProRS: (embryonic stage, RNA in situ) PMID:10233165
- crn (crooked neck): (embryonic stage 10, RNA in situ); (embryonic cycle 3, RNA in situ); 18 more
- bard: (embryonic stage 4, RNA in situ); (embryonic stage 5, RNA in situ); 3 more
- BuGZ: (embryonic cycle 8, RNA in situ); (embryonic stage 12, RNA in situ); 20 more
- Srp54: (embryonic stage 10, RNA in situ); (embryonic cycle 7, RNA in situ); 20 more
- NSD: (embryonic stage 4, RNA in situ); (embryonic cycle 8, RNA in situ); 16 more
- fliI (flightless I): (embryonic cycle 3, RNA in situ); (embryonic cycle 7, RNA in situ); 7 more
- CG1910: (embryonic stage 13, RNA in situ); (embryonic stage 6, RNA in situ); 20 more
- Drsl4: (pharate adult stage P12, RT-PCR) PMID:18657321; (pharate adult stage P10, RT-PCR) PMID:18657321; 29 more
- CG15012: (embryonic stage 1, RNA in situ); (embryonic stage 11, RNA in situ); 20 more
- mRpL50: (embryonic cycle 5, RNA in situ); (embryonic cycle 8, RNA in situ); 7 more
- CG12321: (embryonic cycle 3, RNA in situ); (embryonic cycle 7, RNA in situ); 7 more
- CG13775: (embryonic stage 9, RNA in situ); (embryonic stage 10, RNA in situ); 16 more
- CG14356: (embryonic cycle 7, RNA in situ); (embryonic stage 4, RNA in situ); 16 more
- CCT6: (embryonic cycle 5, RNA in situ); (embryonic stage 6, RNA in situ); 10 more
- RhoGEF3: (embryonic cycle 3, RNA in situ); (embryonic stage 12, RNA in situ); 22 more
- CG3909: (embryonic stage 8, RNA in situ); (embryonic stage 12, RNA in situ); 16 more
- Est-P: (third instar larval stage, northern) PMID:2105433
- ph-p: (blastoderm stage, RNA in situ) PMID:28305949; (embryonic stage, RNA in situ) PMID:28305949; 3 more
- Bap170: (embryonic stage 10, RNA in situ); (embryonic stage 4, RNA in situ); 20 more
- oc: (embryonic stage 5, RNA in situ); (embryonic stage 4, RNA in situ) PMID:8343961; 7 more
- CG30496: (embryonic stage 14, RNA in situ); (embryonic cycle 4, RNA in situ); 20 more
- Muc96D: (embryonic stage, RT-PCR) PMID:18725942; (third instar larval stage, RT-PCR) PMID:18725942; 2 more
- DEF8 (differentially expressed in FDCP 8 homolog): (embryonic cycle 3, RNA in situ); (embryonic stage 1, RNA in situ); 10 more
- CG46025: (embryonic stage 4, RNA in situ); (embryonic cycle 6, RNA in situ); 10 more
- RpS27: (embryonic stage 16, RNA in situ); (embryonic cycle 5, RNA in situ); 21 more
- Iru (Iruka): (embryonic stage 10, RNA in situ); (embryonic stage 2, RNA in situ); 16 more
- CG9391: (embryonic cycle 8, RNA in situ); (embryonic stage 1, RNA in situ); 7 more
- Prosalpha2: (embryonic stage 5, RNA in situ); (embryonic stage 4, RNA in situ); 12 more
- CG3164: (embryonic stage 1, RNA in situ); (embryonic stage 3, RNA in situ); 7 more
- ball: (embryonic stage 6, RNA in situ) PMID:25190057; (embryonic stage 3, RNA in situ) PMID:25190057; 17 more
- exu: (embryonic stage 5, RNA in situ); (embryonic cycle 4, RNA in situ); 25 more
- CG6707: (embryonic stage 9, RNA in situ); (embryonic cycle 8, RNA in situ); 20 more
- yemG3c: (embryonic stage 7, RNA in situ) PMID:1699639; (embryonic stage 3, RNA in situ) PMID:1699639; 14 more
- CG16787 (uncharacterized protein): (embryonic cycle 3, RNA in situ); (embryonic stage 1, RNA in situ); 10 more
- mir-6-3: (first instar larval stage, northern) PMID:12919683; (second instar larval stage, northern) PMID:12919683; 7 more
- Vm32E: (adult stage, northern) PMID:2495206
- cutlet: (embryonic stage 2, RNA in situ); (embryonic cycle 5, RNA in situ); 7 more
- Cyp28d1: (embryonic stage 2, RNA in situ) PMID:19289821; (embryonic stage 1, RNA in situ) PMID:19289821
- CG3702: (embryonic cycle 8, RNA in situ); (embryonic cycle 5, RNA in situ); 20 more
- Cyp6a22: (embryonic stage 4, RNA in situ); (embryonic cycle 4, RNA in situ); 12 more
- Cdc14: (embryonic stage 15, RNA in situ); (embryonic stage 6, RNA in situ); 14 more
- jus: (embryonic cycle 7, RNA in situ); (embryonic cycle 5, RNA in situ); 7 more
- hbs: (embryonic stage 5, RNA in situ) PMID:11684662; (embryonic stage 7, immunohistochemistry) PMID:11684662; 6 more
- CG11777: (embryonic stage 10, RNA in situ); (embryonic cycle 4, RNA in situ); 16 more
- CG17746: (embryonic cycle 5, RNA in situ); (embryonic cycle 4, RNA in situ); 10 more
- Ipp: (second instar larval stage, western) PMID:9655509; (embryonic stage 15, RNA in situ); 58 more
- Polr3E: (embryonic stage 5, RNA in situ) PMID:10521666; (embryonic cycle 3, RNA in situ) PMID:10521666; 20 more
- Brf: (embryonic stage 11, RNA in situ); (embryonic stage 12, RNA in situ); 16 more
- en: (embryonic stage 15, in situ reporter); (dorsal closure stage, RNA in situ) PMID:1340474; 65 more
- Sse: (embryonic stage 8, RNA in situ); (embryonic stage 7, RNA in situ); 13 more
- Sox15: (embryonic stage 3, RNA in situ); (embryonic cycle 6, RNA in situ); 10 more
- CG10139: (embryonic cycle 3, RNA in situ); (embryonic stage 7, RNA in situ); 12 more
- CG42306: (embryonic cycle 6, RNA in situ); (embryonic stage 7, RNA in situ); 20 more
- Iris: (adult stage, RT-PCR) PMID:16244705; (adult stage, northern) PMID:16244705
- CG3819: (embryonic stage 1, RNA in situ); (embryonic cycle 5, RNA in situ); 20 more
- sano: (embryonic stage 1, RNA in situ); (embryonic cycle 7, RNA in situ); 7 more
- Cyp4d2: (embryonic stage 1, RNA in situ) PMID:19289821; (embryonic stage 2, RNA in situ) PMID:19289821
- Mur18B: (first instar larval stage, RT-PCR) PMID:18725942; (third instar larval stage, RT-PCR) PMID:18725942; 3 more
- Reg-11: (embryonic stage 17, northern) PMID:8749395
- srp: (embryonic stage 14, RNA in situ); (embryonic stage 16, RNA in situ); 2 more
- Cyp6a21: (embryonic stage 2, RNA in situ) PMID:19289821; (embryonic stage 1, RNA in situ) PMID:19289821
- CG4408: (embryonic stage 4, RNA in situ); (embryonic stage 2, RNA in situ); 14 more
- PGRP-LB: (embryonic cycle 4, RNA in situ); (embryonic stage 2, RNA in situ); 10 more
- CG15916: (embryonic stage 2, RNA in situ); (embryonic cycle 6, RNA in situ); 7 more
- Task7: (embryonic stage, northern) PMID:17074048; (pupal stage, northern) PMID:17074048; 3 more
- MED6: (early extended germ band stage, immunohistochemistry) PMID:11438678; (late extended germ band stage, immunohistochemistry) PMID:11438678; 94 more
- CG17196: (adult stage, RT-PCR) PMID:18719403
- Drs: (larval stage, RT-PCR) PMID:18657321; (pupal stage P6, RT-PCR) PMID:18657321; 29 more
- CG11839: (embryonic stage 2, RNA in situ); (embryonic stage 14, RNA in situ); 20 more
- Pgant35A: (embryonic stage 3, RNA in situ) PMID:16251381; (embryonic stage 1, RNA in situ) PMID:16251381; 11 more
- Sms: (embryonic stage 5, RNA in situ); (embryonic stage 12, RNA in situ); 20 more
- N: (embryonic stage, western) PMID:11711879
- aux: (embryonic stage 12, RNA in situ); (embryonic stage 11, RNA in situ); 20 more
- lncRNA:marge: (embryonic stage 6, RNA in situ) PMID:28860209; (embryonic stage 6, transcript expression) PMID:28860209
- Tom70: (embryonic stage 4, RNA in situ); (embryonic stage 15, RNA in situ); 20 more
- hrm: (embryonic stage 2, RNA in situ); (embryonic stage 10, RNA in situ); 20 more
- wake (wide awake): (embryonic stage 4, RNA in situ); (embryonic cycle 6, RNA in situ); 10 more
- Coprox: (embryonic cycle 8, RNA in situ); (embryonic cycle 3, RNA in situ); 7 more
- Nf-YA: (embryonic stage 4, RNA in situ); (embryonic stage 3, RNA in situ); 20 more
- CG10646: (embryonic stage 1, RNA in situ); (embryonic cycle 5, RNA in situ); 10 more
- rtet: (embryonic cycle 8, RNA in situ); (embryonic stage 5, RNA in situ); 10 more
- fwe (flower): (embryonic stage 2, RNA in situ); (embryonic cycle 6, RNA in situ); 10 more
- Cyp301a1: (pharate adult stage P11(ii), RT-PCR) PMID:22574182; (larval stage, RT-PCR) PMID:22574182; 45 more
- Rad60: (embryonic stage 3, RNA in situ); (embryonic cycle 7, RNA in situ); 14 more
- APC4: (embryonic cycle 8, RNA in situ); (embryonic stage 6, RNA in situ); 10 more
- bt: (adult stage, western) PMID:1560453
- Gmd: (embryonic stage 14, RNA in situ); (embryonic cycle 4, RNA in situ); 20 more
- ppl: (larval stage, northern) PMID:10556053
- CG8778: (embryonic cycle 7, RNA in situ); (embryonic stage 3, RNA in situ); 10 more
- CG12983: (embryonic stage 12, RNA in situ); (embryonic cycle 8, RNA in situ); 9 more
- tipE: (embryonic stage 6, RNA in situ); (embryonic stage 5, RNA in situ); 1 more
- Vsp37A: (embryonic stage 1, RNA in situ); (embryonic cycle 3, RNA in situ); 20 more
- HIP-R: (embryonic stage 2, RNA in situ); (embryonic cycle 3, RNA in situ); 7 more
- Hml (Hemolectin): (larval stage, immunohistochemistry) PMID:14651939
- Mkp3: (embryonic cycle 8, RNA in situ); (embryonic stage 3, RNA in situ); 14 more
- Prosalpha6 (Proteasome alpha6 subunit): (embryonic stage 6, RNA in situ); (embryonic cycle 5, RNA in situ); 20 more
- CG5969: (embryonic cycle 3, RNA in situ); (embryonic cycle 4, RNA in situ); 7 more
- Liprin-alpha: (embryonic stage 16, RNA in situ); (embryonic stage 4, RNA in situ); 20 more
- RNaseX25: (embryonic stage 9, RNA in situ); (embryonic stage 1, RNA in situ); 14 more
- mus304: (embryonic cycle 2, RNA in situ) PMID:10733527; (embryonic stage 3, RNA in situ); 21 more
- Mtch: (embryonic cycle 8, RNA in situ); (embryonic cycle 6, RNA in situ); 7 more
- Acn (Acinus): (embryonic cycle 7, RNA in situ); (embryonic stage 12, RNA in situ); 16 more
- Inx3 (Innexin 3): (embryonic stage 10, RNA in situ); (embryonic stage 4, RNA in situ); 7 more
- Galk: (embryonic stage 2, RNA in situ); (embryonic cycle 5, RNA in situ); 7 more
- Orc5: (embryonic cycle 5, RNA in situ); (embryonic stage 10, RNA in situ); 16 more
- CG31457 (uncharacterized protein): (embryonic cycle 8, RNA in situ); (embryonic cycle 5, RNA in situ); 10 more
- gfzf: (embryonic stage 4, RNA in situ); (embryonic stage 6, RNA in situ); 20 more
- GstZ1: (embryonic stage 3, RNA in situ); (embryonic stage 1, RNA in situ); 12 more
- CG5510: (embryonic cycle 8, RNA in situ); (embryonic stage 14, RNA in situ); 20 more
- CG10907: (embryonic stage 4, RNA in situ); (embryonic stage 16, RNA in situ); 20 more
- CG12155: (embryonic stage 6, RNA in situ); (embryonic stage 3, RNA in situ); 20 more
- CG14480: (embryonic stage 5, RNA in situ); (embryonic cycle 7, RNA in situ); 20 more
- sbr (small bristles): (embryonic stage, northern) PMID:20214956
- Muc68E: (third instar larval stage, RT-PCR) PMID:18725942; (pupal stage, RT-PCR) PMID:18725942
- beta4GalNAcTB: (embryonic cycle 8, RNA in situ); (embryonic cycle 5, RNA in situ); 10 more
- CG15717: (embryonic stage 9, RNA in situ); (embryonic stage 8, RNA in situ); 13 more
- ND-75: (embryonic stage 6, RNA in situ); (embryonic stage 13, RNA in situ); 11 more
- ND-ASHI: (embryonic stage 4, RNA in situ); (embryonic stage 15, RNA in situ); 20 more
- SdhBL: (embryonic stage 3, RNA in situ); (embryonic cycle 8, RNA in situ); 16 more
- TrxT: (larval stage, northern) PMID:14579129; (adult stage, northern) PMID:14579129; 1 more
- glu: (embryonic cycle 8, RNA in situ) PMID:11102367; (embryonic stage 2, RNA in situ) PMID:11102367; 9 more
- CG6425: (embryonic stage 1, RNA in situ); (embryonic cycle 4, RNA in situ); 10 more
- rst: (embryonic stage 11, RNA in situ) PMID:11684659; (embryonic stage 9, RNA in situ) PMID:11684659; 2 more
- tank: (embryonic stage 16, RNA in situ); (embryonic stage 14, RNA in situ); 20 more
- mew: (embryonic stage 12, RNA in situ); (embryonic stage 8, RNA in situ); 11 more
- CG5347: (pupal stage, RT-PCR) PMID:31978041; (adult stage, RT-PCR) PMID:31978041
- CG14834: (embryonic stage 5, RNA in situ); (embryonic stage 4, RNA in situ); 1 more
- CG1971: (embryonic cycle 4, RNA in situ); (embryonic stage 1, RNA in situ); 7 more
- lncRNA:CR32027: (embryonic cycle 4, RNA in situ); (embryonic cycle 7, RNA in situ); 7 more
- msps: (embryonic cycle 7, RNA in situ); (embryonic stage 1, RNA in situ); 7 more
- HBS1: (embryonic stage 7, RNA in situ); (embryonic stage 11, RNA in situ); 16 more
- Ack-like: (embryonic stage 3, RNA in situ); (embryonic stage 1, RNA in situ); 11 more
- mRpS2: (embryonic stage 7, RNA in situ); (embryonic stage 9, RNA in situ); 14 more
- Reps: (embryonic stage 1, RNA in situ); (embryonic cycle 7, RNA in situ); 10 more
- AlkB: (embryonic stage 1, RNA in situ); (embryonic stage 3, RNA in situ); 10 more
- ewg (erect wing): (embryonic cycle 6, RNA in situ); (embryonic stage 3, RNA in situ); 10 more
- Rfx (Rfx): (embryonic cycle 8, RNA in situ); (embryonic cycle 7, RNA in situ); 7 more
- Ref1: (embryonic stage 15, RNA in situ); (embryonic stage 4, RNA in situ); 20 more
- CG14881: (embryonic stage 6, RNA in situ); (embryonic cycle 5, RNA in situ); 10 more
- CG8379: (embryonic stage 2, RNA in situ); (embryonic stage 3, RNA in situ); 10 more
- Nup107: (embryonic stage 14, RNA in situ); (embryonic stage 16, RNA in situ); 20 more
- Cyp4e2: (embryonic stage 2, RNA in situ) PMID:19289821; (embryonic stage 1, RNA in situ) PMID:19289821; 9 more
- slp2: (embryonic stage, transcript expression) PMID:1356269; (embryonic stage 4, transcript expression) PMID:1317319; 8 more
- mir-10: (embryonic cycle 9, northern) PMID:22393361; (embryonic stage 11, northern) PMID:22393361; 31 more
- geko: (embryonic stage 10, in situ reporter) PMID:10992166; (embryonic stage 17, in situ reporter) PMID:10992166; 16 more
- pcx: (embryonic stage 11, RNA in situ) PMID:22190636; (embryonic stage 3, RNA in situ) PMID:22190636; 15 more
- cerv: (embryonic cycle 6, RNA in situ); (embryonic stage 15, RNA in situ); 20 more
- CG9784: (embryonic cycle 4, RNA in situ); (embryonic cycle 5, RNA in situ); 10 more
- CG30394: (embryonic cycle 4, RNA in situ); (embryonic stage 4, RNA in situ); 16 more
- Pxt: (embryonic stage 3, RNA in situ); (embryonic stage 2, RNA in situ); 10 more
- tal-1A: (embryonic stage 4, RNA in situ); (embryonic stage 5, RNA in situ); 1 more
- heph: (embryonic stage 16, RNA in situ) PMID:21896737; (embryonic stage 11, RNA in situ); 31 more
- Cchl: (embryonic stage 14, RNA in situ); (embryonic stage 16, RNA in situ); 18 more
- CG31122: (embryonic stage 11, RNA in situ); (embryonic stage 1, RNA in situ); 16 more
- Idgf6: (embryonic stage 3, RNA in situ); (embryonic cycle 8, RNA in situ); 14 more
- Gp93: (embryonic stage 9, RNA in situ); (embryonic stage 4, RNA in situ); 20 more
- chrb: (embryonic cycle 5, RNA in situ); (embryonic cycle 3, RNA in situ); 7 more
- Acat2: (embryonic stage 16, RNA in situ); (embryonic stage 15, RNA in situ); 11 more
- Sqor: (embryonic cycle 5, RNA in situ); (embryonic stage 3, RNA in situ); 10 more
- Cbp80: (embryonic cycle 7, RNA in situ); (embryonic stage 14, RNA in situ); 20 more
- okr: (embryonic stage 8, RNA in situ); (embryonic stage 6, RNA in situ); 16 more
- glob2: (adult stage, RT-PCR) PMID:22429626; (third instar larval stage, RT-PCR) PMID:22429626; 1 more
- Egfr: (embryonic stage 17, RNA in situ) PMID:3093080; (embryonic stage 13, RNA in situ) PMID:3093080; 3 more
- ham: (embryonic stage, western) PMID:12193790; (embryonic stage 5, RNA in situ) PMID:12193790; 1 more
- CG6961: (embryonic stage 10, RNA in situ); (embryonic stage 5, RNA in situ); 16 more
- CG13795 (uncharacterized protein): (embryonic stage 17, RT-PCR) PMID:17443808; (embryonic stage 13, RT-PCR) PMID:17443808; 8 more
- CG3662: (embryonic cycle 5, RNA in situ); (embryonic cycle 4, RNA in situ); 20 more
- CG2129: (embryonic cycle 7, RNA in situ); (embryonic stage 2, RNA in situ); 7 more
- LamC: (embryonic stage 1, RNA in situ); (embryonic cycle 6, RNA in situ); 7 more
- yemG9.5: (blastoderm stage, dot blot) PMID:2439394; (embryonic stage, RNA in situ) PMID:1699639
- CG8191: (embryonic stage 8, RNA in situ); (embryonic stage 6, RNA in situ); 20 more
- nes: (embryonic cycle 5, RNA in situ) PMID:10446276; (embryonic stage 5, RNA in situ); 30 more
- CG31224: (embryonic stage 6, RNA in situ); (embryonic cycle 6, RNA in situ); 20 more
- Caf1-55 (Chromatin assembly factor 1, p55 subunit): (embryonic cycle 6, RNA in situ); (embryonic stage 1, RNA in situ); 15 more
- GluRIIC: (embryonic stage, western) PMID:15788778
- CG7457: (embryonic stage 8, RNA in situ); (embryonic stage 9, RNA in situ); 16 more
- CG14915: (embryonic stage 5, RNA in situ); (embryonic stage 6, RNA in situ); 1 more
- CG33981: (embryonic stage 10, RNA in situ); (embryonic cycle 5, RNA in situ); 20 more
- CG3430 (uncharacterized protein): (embryonic stage 4, RNA in situ); (embryonic stage 5, RNA in situ); 10 more
- sals: (embryonic stage 6, RNA in situ); (embryonic cycle 3, RNA in situ); 16 more
- mmy: (embryonic cycle 7, RNA in situ); (embryonic cycle 5, RNA in situ); 8 more
- alpha-PheRS: (embryonic stage 13, RNA in situ); (embryonic stage 7, RNA in situ); 20 more
- vri: (adult stage, RT-PCR) PMID:22217096; (embryonic cycle 5, immunohistochemistry) PMID:20507356; 12 more
- CG13373: (embryonic stage 4, RNA in situ); (embryonic stage 6, RNA in situ); 10 more
- Nrx-1 (Neurexin 1): (embryonic stage 5, RNA in situ) PMID:17498701
- CG31274: (embryonic cycle 4, RNA in situ); (embryonic stage 2, RNA in situ); 10 more
- GAA1: (embryonic stage 10, RNA in situ); (embryonic cycle 7, RNA in situ); 20 more
- sni: (embryonic stage 4, RNA in situ); (embryonic stage 5, RNA in situ); 10 more
- klar: (embryonic stage 5, immunohistochemistry) PMID:23457459
- l(1)G0004: (embryonic stage 7, RNA in situ); (embryonic stage 1, RNA in situ); 14 more
- RpS15 (Ribosomal protein S15): (embryonic stage 16, RNA in situ); (embryonic stage 6, RNA in situ); 20 more
- Dic1 (Dicarboxylate carrier 1): (pharate adult stage P12(i), RT-PCR) PMID:21130726; (pharate adult stage P15, RT-PCR) PMID:21130726; 41 more
- Pdi: (embryonic stage 5, RNA in situ); (embryonic stage 3, RNA in situ); 20 more
- NC2alpha: (embryonic stage 10, RNA in situ); (embryonic stage 11, RNA in situ); 16 more
- tsh: (embryonic cycle 14A, RNA in situ) PMID:1846092; (embryonic stage 6, RNA in situ); 6 more
- zfh1: (embryonic cycle 8, RNA in situ); (embryonic stage 2, RNA in situ); 7 more
- Cyp28a5: (embryonic stage 12, RNA in situ); (embryonic stage 8, RNA in situ); 18 more
- E(Pc): (embryonic stage 10, RNA in situ); (embryonic stage 4, RNA in situ); 17 more
- NK7.1: (embryonic cycle 3, RNA in situ); (embryonic cycle 6, RNA in situ); 7 more
- Cyt-b5: (embryonic stage 11, RNA in situ); (embryonic stage 7, RNA in situ); 20 more
- sti: (embryonic stage 4, RNA in situ); (embryonic stage 10, RNA in situ); 16 more
- NHP2: (embryonic stage 9, RNA in situ); (embryonic cycle 5, RNA in situ); 20 more
- CG15814 (uncharacterized protein): (embryonic stage 1, RNA in situ); (embryonic cycle 3, RNA in situ); 7 more
- CG4119: (embryonic cycle 5, RNA in situ); (embryonic cycle 7, RNA in situ); 10 more
- Loxl1: (adult stage, northern) PMID:12686136; (pharate adult stage P11(ii), northern) PMID:12686136; 41 more
- spoon: (third instar - uncleared gut stage, northern) PMID:21983075; (early third instar larval stage, northern) PMID:21983075; 29 more
- Mettl5 (Methyltransferase like 5): (embryonic stage 11, RNA in situ); (embryonic stage 4, RNA in situ); 20 more
- aurA: (embryonic stage 4, RNA in situ) PMID:17923096
- CG8405: (embryonic stage 3, RNA in situ); (embryonic stage 4, RNA in situ); 10 more
- Reg-5: (embryonic stage 17, northern) PMID:8749395
- CG6428: (embryonic stage 2, RNA in situ); (embryonic cycle 7, RNA in situ); 10 more
- CG32243: (embryonic cycle 3, RNA in situ); (embryonic stage 2, RNA in situ); 7 more
- Syp: (third instar larval stage, western) PMID:23213441
- CG3457: (embryonic cycle 3, RNA in situ); (embryonic cycle 6, RNA in situ); 12 more
- Pfk: (embryonic stage 2, RNA in situ); (embryonic cycle 6, RNA in situ); 7 more
- Mal-A3: (early third instar larval stage, northern) PMID:6854639
- Tomosyn: (embryonic cycle 7, RNA in situ); (embryonic stage 3, RNA in situ); 7 more
- HP1b: (embryonic cycle 6, RNA in situ); (embryonic stage 7, RNA in situ); 17 more
- mod(mdg4): (embryonic cycle 8, RNA in situ); (embryonic stage 3, RNA in situ); 21 more
- shrb: (embryonic stage 8, RNA in situ); (embryonic stage 15, RNA in situ); 11 more
- anon-17Cd: (embryonic stage, northern) PMID:8155575
- smid: (embryonic cycle 4, RNA in situ); (embryonic cycle 7, RNA in situ); 20 more
- trbl: (embryonic stage 2, RNA in situ); (embryonic stage 5, RNA in situ); 16 more
- Ho: (embryonic stage 1, RNA in situ); (embryonic cycle 6, RNA in situ); 7 more
- sog: (embryonic stage 5, RNA in situ) PMID:11731450; (embryonic cycle 14, RNA in situ) PMID:7958919; 7 more
- ND-51: (embryonic cycle 6, RNA in situ); (embryonic stage 10, RNA in situ); 20 more
- POSH: (embryonic stage 3, RNA in situ); (embryonic cycle 6, RNA in situ) PMID:11868902; 19 more
- Ric: (embryonic cycle 3, RNA in situ); (embryonic cycle 5, RNA in situ); 7 more
- Prosalpha1: (embryonic stage 7, RNA in situ); (embryonic stage 5, RNA in situ); 14 more
- sky: (embryonic stage 6, RNA in situ); (embryonic stage 5, RNA in situ); 10 more
- Rbf: (embryonic stage 14, RNA in situ); (embryonic stage 13, RNA in situ); 20 more
- alphaTub67C: (embryonic stage 5, in situ reporter) PMID:17457927; (embryonic stage 11, RNA in situ); 35 more
- CG9691: (embryonic cycle 4, RNA in situ); (embryonic cycle 3, RNA in situ); 7 more
- Tango11: (embryonic stage 9, RNA in situ); (embryonic cycle 6, RNA in situ); 20 more
